Organism: Homo sapiens
Source: Harmonizome dataset DisGeNET Gene-Disease Associations
Set type: disease
Association: gene-disease associations curated from genetic association studies
Measurement: genetic association by data aggregation from genome-wide association and other genetic association studies

Genes (41):
NSMF, EDA, FGF17, GPR101, FGF8, MT-CO2, TACR3, MT-CO3, CHD7, KISS1R, PROKR2, GLI3, HS6ST1, SEMA3E, FEZF1, B3GLCT, WDR11, MT-ATP8, MT-ND5, FLRT3, DUSP6, SPRY4, CCDC141, AAAS, MT-CO1,
MT-ND6, MT-ND4, DCC, SOX10, IL17RD, MT-ND1, FGFR1, AIP, TRAPPC11, RRM2B, EDA2R, SEMA3A, GMPPA, PROK2, ANOS1, HESX1

Gene list: Anterior Hypopituitarism
A condition of reduced function of the pituitary gland characterized by decreased secretion of one or more of the pituitary hormones growth hormone, thyroid-stimulating hormone, adrenocorticotropic hormone, prolactin, luteinizing hormone, and follicle-stimulating hormone. (Human Phenotype Ontology, HP_0000830)
Link: https://www.disgenet.org/browser/0/1/0/C4025821
